# ATP-dependent protein disaggregase activity (GO:0140545)

Organism: Homo sapiens
Source: miEAA, GO Annotations indirect mature

microRNAs (344):
hsa-miR-6733-3p, hsa-miR-33a-5p, hsa-miR-524-5p, hsa-miR-496, hsa-miR-616-5p, hsa-miR-579-3p, hsa-miR-942-3p, hsa-miR-130a-3p, hsa-miR-759, hsa-miR-331-3p, hsa-miR-6509-5p, hsa-miR-34b-3p, hsa-miR-548ac, hsa-miR-1914-5p, hsa-miR-6799-5p, hsa-miR-3622a-3p, hsa-miR-876-5p, hsa-miR-34a-5p, hsa-miR-892b, hsa-miR-503-5p, hsa-miR-3122, hsa-miR-106a-5p, hsa-miR-449a, hsa-miR-92b-3p, hsa-miR-664b-3p,
hsa-miR-107, hsa-miR-151a-5p, hsa-miR-526b-3p, hsa-miR-371a-5p, hsa-miR-495-3p, hsa-miR-6748-5p, hsa-miR-6810-3p, hsa-miR-212-3p, hsa-miR-429, hsa-miR-205-5p, hsa-miR-192-5p, hsa-miR-513c-3p, hsa-miR-424-5p, hsa-miR-519d-3p, hsa-miR-6883-5p, hsa-miR-3685, hsa-miR-7157-5p, hsa-miR-6513-5p, hsa-miR-4524b-5p, hsa-miR-940, hsa-miR-6867-5p, hsa-miR-4433a-3p, hsa-miR-5698, hsa-miR-6870-5p, hsa-miR-625-3p,
hsa-miR-4703-3p, hsa-miR-30c-1-3p, hsa-miR-378a-3p, hsa-miR-92a-3p, hsa-miR-30c-2-3p, hsa-miR-3160-3p, hsa-miR-10b-5p, hsa-miR-548d-3p, hsa-miR-15b-5p, hsa-miR-6787-3p, hsa-miR-548h-3p, hsa-miR-5590-3p, hsa-miR-5696, hsa-miR-26b-5p, hsa-miR-4649-3p, hsa-miR-296-3p, hsa-miR-26a-5p, hsa-miR-34c-5p, hsa-miR-484, hsa-miR-5009-3p, hsa-miR-1290, hsa-miR-7856-5p, hsa-miR-450a-1-3p, hsa-miR-7-1-3p, hsa-miR-193a-3p,
hsa-miR-548j-3p, hsa-miR-6089, hsa-miR-6734-3p, hsa-miR-574-5p, hsa-miR-183-5p, hsa-miR-1226-3p, hsa-miR-6510-3p, hsa-miR-6499-3p, hsa-miR-548aj-3p, hsa-miR-4267, hsa-miR-1275, hsa-miR-5688, hsa-miR-548ae-3p, hsa-miR-6801-3p, hsa-miR-3120-5p, hsa-miR-4295, hsa-miR-382-3p, hsa-miR-301b-3p, hsa-miR-548p, hsa-miR-181a-5p, hsa-miR-545-3p, hsa-miR-149-3p, hsa-miR-5680, hsa-miR-4307, hsa-miR-4796-3p,
hsa-miR-3613-3p, hsa-miR-16-5p, hsa-miR-1292-5p, hsa-miR-4709-5p, hsa-miR-877-5p, hsa-miR-18a-3p, hsa-miR-607, hsa-miR-7106-5p, hsa-miR-142-5p, hsa-miR-873-3p, hsa-miR-361-5p, hsa-miR-4775, hsa-miR-3622b-3p, hsa-miR-6876-5p, hsa-miR-649, hsa-miR-193b-3p, hsa-miR-1827, hsa-miR-365b-3p, hsa-miR-301a-3p, hsa-miR-6750-5p, hsa-miR-6783-5p, hsa-miR-371b-5p, hsa-miR-10a-5p, hsa-miR-3163, hsa-miR-766-5p,
hsa-miR-181d-5p, hsa-miR-100-5p, hsa-miR-6888-3p, hsa-miR-3200-5p, hsa-miR-4470, hsa-miR-1292-3p, hsa-miR-340-5p, hsa-miR-5699-5p, hsa-miR-548x-3p, hsa-miR-3664-5p, hsa-miR-485-5p, hsa-miR-548au-3p, hsa-miR-218-5p, hsa-miR-6073, hsa-miR-223-5p, hsa-miR-200b-3p, hsa-miR-383-3p, hsa-miR-106b-5p, hsa-miR-7109-5p, hsa-miR-4279, hsa-miR-181b-5p, hsa-miR-6715a-3p, hsa-miR-378a-5p, hsa-miR-4695-5p, hsa-miR-1976,
hsa-miR-4766-5p, hsa-miR-425-3p, hsa-miR-6509-3p, hsa-miR-33a-3p, hsa-miR-5010-5p, hsa-miR-6788-3p, hsa-miR-455-3p, hsa-miR-7-2-3p, hsa-miR-4424, hsa-miR-3664-3p, hsa-miR-6838-5p, hsa-miR-6865-5p, hsa-miR-7-5p, hsa-miR-221-3p, hsa-miR-5586-3p, hsa-miR-103a-3p, hsa-miR-93-5p, hsa-miR-384, hsa-miR-615-3p, hsa-miR-7853-5p, hsa-miR-6735-3p, hsa-miR-363-5p, hsa-miR-4519, hsa-miR-17-5p, hsa-miR-299-5p,
hsa-miR-32-3p, hsa-miR-4768-3p, hsa-miR-4525, hsa-miR-513a-3p, hsa-miR-4682, hsa-miR-4714-3p, hsa-miR-6765-3p, hsa-miR-3674, hsa-miR-4478, hsa-miR-532-3p, hsa-miR-544b, hsa-miR-149-5p, hsa-miR-4496, hsa-miR-548am-3p, hsa-miR-6756-5p, hsa-miR-4722-3p, hsa-miR-423-3p, hsa-miR-181c-5p, hsa-miR-3666, hsa-miR-625-5p, hsa-miR-6769a-5p, hsa-miR-3658, hsa-miR-498-5p, hsa-miR-4668-3p, hsa-miR-6788-5p,
hsa-miR-3124-3p, hsa-miR-4728-5p, hsa-miR-6893-5p, hsa-miR-4797-5p, hsa-miR-6826-3p, hsa-miR-328-3p, hsa-miR-4310, hsa-miR-6849-3p, hsa-miR-4758-3p, hsa-miR-4272, hsa-miR-4465, hsa-miR-320a-3p, hsa-miR-448, hsa-miR-8065, hsa-miR-1297, hsa-miR-4522, hsa-miR-4278, hsa-miR-7162-3p, hsa-miR-570-3p, hsa-miR-1224-3p, hsa-miR-580-3p, hsa-miR-335-5p, hsa-miR-4453, hsa-miR-4524a-5p, hsa-miR-520d-5p,
hsa-miR-6077, hsa-miR-146b-5p, hsa-miR-937-5p, hsa-miR-6751-5p, hsa-miR-6808-5p, hsa-miR-4436b-5p, hsa-let-7b-5p, hsa-miR-7160-5p, hsa-miR-22-3p, hsa-miR-4723-5p, hsa-miR-4729, hsa-miR-3671, hsa-miR-519b-3p, hsa-miR-548ah-3p, hsa-miR-3692-3p, hsa-miR-627-5p, hsa-miR-1293, hsa-miR-548ah-5p, hsa-miR-4262, hsa-miR-195-5p, hsa-miR-510-5p, hsa-miR-3667-3p, hsa-miR-373-5p, hsa-miR-512-5p, hsa-miR-330-5p,
hsa-miR-30d-5p, hsa-miR-519a-3p, hsa-miR-4665-5p, hsa-miR-4483, hsa-miR-1276, hsa-miR-449b-5p, hsa-miR-3929, hsa-miR-454-3p, hsa-miR-548m, hsa-miR-101-5p, hsa-miR-548z, hsa-miR-7111-5p, hsa-miR-4255, hsa-miR-6815-5p, hsa-miR-200c-3p, hsa-let-7a-5p, hsa-miR-595, hsa-miR-6785-5p, hsa-miR-548aq-3p, hsa-miR-130b-5p, hsa-miR-587, hsa-miR-6727-3p, hsa-miR-3065-3p, hsa-miR-3128, hsa-miR-20b-5p,
hsa-miR-4538, hsa-miR-125b-5p, hsa-miR-508-5p, hsa-miR-6507-3p, hsa-miR-215-5p, hsa-miR-1260b, hsa-miR-324-3p, hsa-miR-7977, hsa-miR-146a-5p, hsa-miR-6766-5p, hsa-miR-887-5p, hsa-miR-324-5p, hsa-miR-6745, hsa-miR-5690, hsa-miR-6868-3p, hsa-miR-744-5p, hsa-miR-339-5p, hsa-miR-142-3p, hsa-miR-197-3p, hsa-miR-3165, hsa-miR-1296-5p, hsa-miR-6747-3p, hsa-miR-6884-5p, hsa-miR-505-3p, hsa-miR-664a-3p,
hsa-miR-6778-3p, hsa-miR-6074, hsa-miR-5588-3p, hsa-miR-4476, hsa-miR-2278, hsa-miR-5697, hsa-miR-20a-5p, hsa-miR-338-5p, hsa-miR-548bb-3p, hsa-miR-3913-5p, hsa-miR-497-5p, hsa-miR-372-5p, hsa-miR-15a-5p, hsa-miR-106a-3p, hsa-miR-6803-5p, hsa-miR-6822-5p, hsa-miR-4722-5p, hsa-miR-32-5p, hsa-miR-8081, hsa-miR-3189-5p, hsa-miR-3064-3p, hsa-miR-802, hsa-miR-132-3p, hsa-miR-6769b-5p, hsa-miR-877-3p,
hsa-miR-665, hsa-miR-1260a, hsa-miR-3609, hsa-miR-6824-5p, hsa-miR-6789-5p, hsa-miR-3167, hsa-miR-181a-2-3p, hsa-miR-519c-3p, hsa-miR-365a-3p, hsa-miR-130b-3p, hsa-miR-25-3p, hsa-miR-3606-3p, hsa-miR-652-3p, hsa-miR-766-3p, hsa-miR-5089-3p, hsa-miR-2909, hsa-miR-326, hsa-miR-105-5p, hsa-miR-646
